Relations of Homo sapiens MRAP in curated interaction databases, through Pathway Commons

MRAP interacts with CHAT (IntAct) [PMID 32814053]; FGFR3 (IntAct) [PMID 32814053]; MC1R (IntAct/DIP) [PMID 19329486]; MC2R (IntAct/DIP/BioGRID) [PMID 18077336, 18840636, 19151134, 21862608, 28298427]; MC3R (IntAct/DIP) [PMID 19329486]; MC4R (IntAct/DIP) [PMID 19329486]; MC5R (IntAct/DIP) [PMID 19329486]; MGRN1 (BioGRID) [PMID 21862608]; MRAP2 (IntAct/DIP) [PMID 19329486, 20371771]; RPL15 (IntAct/BioGRID) [PMID 30021884].